Organism: Macaca mulatta
Source: Gene Ontology annotations
Aspect: biological process
Evidence codes: IBA biological aspect of ancestor; IEA electronic annotation

Genes annotated directly (1):
- ANGPTL8 (angiopoietin like 8): involved in, IBA; IEA

Further genes annotated to more specific terms (3):
- APOD (apolipoprotein D)
- ITGAV (integrin subunit alpha V)
- ITGB3 (integrin subunit beta 3)

GO term: regulation of lipoprotein metabolic process
Any process that modulates the frequency, rate or extent of the chemical reactions and pathways involving lipoproteins, any conjugated, water-soluble protein in which the nonprotein group consists of a lipid or lipids.
Identifier: GO:0050746
Synonyms: regulation of lipoprotein metabolism
Parent terms: is a regulation of protein metabolic process
Regulates: regulates lipoprotein metabolic process
Child terms with annotated genes: regulation of lipoprotein oxidation (1); negative regulation of lipoprotein metabolic process (3)
